# LS513 LARGE INTESTINE

Organism: Homo sapiens
Source: Enrichr library Cancer Cell Line Encyclopedia
Set type: genes highly expressed in a cancer cell line relative to other lines
Resource: https://portals.broadinstitute.org/ccle/home

Genes (245):
ACP4, ACSL6, ACSM1, ADIG, ADRA2A, AKR1C4, ANKRD40CL, ANKRD60, ANXA13, AOAH, AOC1, APOBEC1, APRG1, ARL10, ART1, ATP10B, B3GAT1-DT, BCL2L14, BCL2L15, C10orf53, C14orf180, C1orf210, C4orf17, C5orf63, C6orf118,
C7orf33, C9orf152, CAPN8, CARMIL3, CCDC170, CCDC185, CCDC196, CCDC27, CCL13, CCL21, CCL27, CD5L, CDH17, CDX1, CELA3B, CFAP100, CFTR, CIMIP6, CLDN2, CLDND2, CLNK, CLRN3, CLYBL, CMA1, CTSE,
CYLC1, CYP2A6, CYP2J2, CYP3A5, CYP4F12, DEFA5, DEFA6, DEFB119, DEFB125, DEGS2, DHRS7C, DIO3OS, DPEP1, DSPP, EDAR, ENPP7, EPS8L3, ERN2, EXD3, FABP1, FAM238C, FASLG, FCGBP, FCN2, FGD2,
FGF20, FLJ41484, FSHR, FUT5, GALNT9, GARIN4, GGT6, GJD2, GOT1L1, GPA33, GPR15LG, GPR37L1, GTF2F2, GUCA2A, GUCY2C, HAO2, HOXA13, HSD3B1, IFT88, IGFL2, IL20RA, IL21, IL33, INS, IQCF6,
KCNA10, KCNV1, KIZ, KLF17, KLHL31, KLK1, KLK10, KLK15, KRT20, KSR1, LEP, LGALS4, LILRA4, LILRB3, LILRB5, LINC00314, LINC00482, LOC100128893, LOC100129463, LOC100130155, LOC100131283, LOC100144604, LOC100289019, LOC100289255, LOC100505659,
LOC100505782, LOC100505908, LOC100505928, LOC100505933, LOC100505983, LOC100506089, LOC100506231, LOC100506252, LOC100506373, LOC100506553, LOC100506558, LOC100506591, LOC100506769, LOC100506790, LOC100506999, LOC100507024, LOC100507146, LOC100507384, LOC100507410, LOC100507419, LOC100507560, LOC100507630, LOC100652768, LOC127841, LOC221122,
LOC254099, LOC339400, LOC339442, LOC340107, LOC388780, LOC402160, LOC404266, LOC646627, LOC730102, LRATD1, LRRC66, LYZ, MADCAM1, MLEC, MORN1, MUC2, MYADML2, MYBPC3, MYO1A, MYORG, NOSTRIN, NOX1, NXF5, OLFM4, OR2B2,
OR2F1, OR2F2, OR4D1, PATE1, PCCA, PDHA2, PDX1, PHGR1, POU3F4, PPP1R1B, PRB1, PRR9, PSORS1C1, PZP, RBBP8NL, RBMY3AP, REG4, RP11-165H20.1, RSPH1, RUBCNL, SAMD5, SCNN1A, SCT, SEC16B, SEMG1,
SEMG2, SERPINA2, SLAMF6, SLC12A2, SLC16A8, SLC25A47, SLC28A3, SLC5A1, SNORD8, SP5, SPAG8, SPATA12, SPATA31F2P, SPATA6L, SPINK4, SPRR1A, STX19, TAAR3P, TAC4, TAS2R5, TDRD6, TEKT1, TEX13A, TEX35, TFF3,
TIGD4, TMC1, TMEM51-AS1, TPRN, TRABD2A, TRIML1, TSPEAR-AS1, TSPO2, TTC16, TTC23L, VSX1, VWA3A, WNT8A, WWC2-AS2, WWTR1-AS1, XAGE3, XGY2, ZNF117, ZNF485, ZNF843
